CADASIL
Homo sapiens, Rat Genome Database disease ontology annotations

A leukodystrophy characterized by recurrent subcortical ischemic stroke and cognitive impairment.

Identifier: DOID:13945
Synonyms: CADASILM; CASIL; cerebral arteriopathy with subcortical infarcts and leukoencephalopathy; cerebral autosomal dominant arteriopathy with subcortical infarcts and leukoencephalopathy; hereditary dementia, multi infarct type; hereditary multi-infarct dementia
Parent terms: is a leukodystrophy; is a cerebral arterial disease; is a vascular dementia
Child terms with annotated genes: autosomal recessive cerebral arteriopathy with subcortical infarcts and leukoencephalopathy 1 (1); autosomal recessive cerebral arteriopathy with subcortical infarcts and leukoencephalopathy 2 (1); autosomal dominant cerebral arteriopathy with subcortical infarcts and leukoencephalopathy 1 (1); autosomal dominant cerebral arteriopathy with subcortical infarcts and leukoencephalopathy 2 (2)
Evidence codes: EXP inferred from experiment; IAGP association of genotype and phenotype

Genes annotated directly (2):
- HTRA1 (HtrA serine peptidase 1): EXP from CTD
- NOTCH3 (notch receptor 3): EXP from CTD; IAGP from ClinVar; IAGP from ClinVar PMID:10371548; 9 more
